Organism: Homo sapiens
Source: Harmonizome dataset HMDB Metabolites of Enzymes
Set type: metabolite
Association: protein-metabolite associations by manual literature curation
Measurement: association by literature curation

Genes (34):
- APOA1 (apolipoprotein A1)
- APOA4 (apolipoprotein A4)
- APOA5 (apolipoprotein A5)
- APOB (apolipoprotein B)
- APOC3 (apolipoprotein C3)
- APOE (apolipoprotein E)
- CD36 (CD36 molecule (CD36 blood group))
- CEL (carboxyl ester lipase)
- CES1 (carboxylesterase 1)
- CETP (cholesteryl ester transfer protein)
- CPT1A (carnitine palmitoyltransferase 1A)
- CPT1B (carnitine palmitoyltransferase 1B)
- CPT2 (carnitine palmitoyltransferase 2)
- DGAT1 (diacylglycerol O-acyltransferase 1)
- DGAT2 (diacylglycerol O-acyltransferase 2)
- LIPA (lipase A, lysosomal acid type)
- LIPC (lipase C, hepatic type)
- LIPE (lipase E, hormone sensitive type)
- LIPF (lipase F, gastric type)
- LIPG (lipase G, endothelial type)
- LPL (lipoprotein lipase)
- MGLL (monoglyceride lipase)
- MOGAT1 (monoacylglycerol O-acyltransferase 1)
- MOGAT2 (monoacylglycerol O-acyltransferase 2)
- MOGAT3 (monoacylglycerol O-acyltransferase 3)
- MTTP (microsomal triglyceride transfer protein)
- P4HB (prolyl 4-hydroxylase subunit beta)
- PLB1 (phospholipase B1)
- PNLIP (pancreatic lipase)
- PNLIPRP1 (pancreatic lipase related protein 1)
- PNLIPRP2 (pancreatic lipase related protein 2 (gene/pseudogene))
- PNPLA3 (patatin like domain 3, 1-acylglycerol-3-phosphate O-acyltransferase)
- PNPLA4 (patatin like domain 4, phospholipase and triacylglycerol lipase)
- SLC27A1 (solute carrier family 27 member 1)

Gene list: TG(16:1(9Z)/18:3(9Z,12Z,15Z)/20:1(11Z))
Link: http://www.hmdb.ca/metabolites/HMDB48922
